# regulation of mitotic spindle organization (GO:0060236)

Organism: Mus musculus
Source: miEAA, GO Annotations indirect mature

microRNAs (37):
- mmu-miR-3110-5p
- mmu-miR-3085-3p
- mmu-miR-425-5p
- mmu-miR-19b-3p
- mmu-miR-5135
- mmu-miR-5125
- mmu-miR-590-3p
- mmu-miR-466p-3p
- mmu-miR-466b-3p
- mmu-miR-541-5p
- mmu-miR-709
- mmu-miR-466m-3p
- mmu-miR-3100-3p
- mmu-miR-3064-5p
- mmu-miR-758-3p
- mmu-miR-466e-3p
- mmu-miR-376c-3p
- mmu-miR-297a-5p
- mmu-miR-9-5p
- mmu-miR-124-3p
- mmu-miR-15a-5p
- mmu-miR-1b-5p
- mmu-miR-301b-3p
- mmu-miR-200b-3p
- mmu-miR-467g
- mmu-miR-466c-3p
- mmu-miR-153-3p
- mmu-miR-466o-3p
- mmu-miR-340-5p
- mmu-miR-200a-3p
- mmu-miR-3470b
- mmu-miR-297b-3p
- mmu-miR-129-5p
- mmu-miR-466a-3p
- mmu-miR-34b-3p
- mmu-miR-466d-3p
- mmu-miR-3087-3p
